caffeine oxidase activity
Sus scrofa, Gene Ontology annotations

Catalysis of the reaction: caffeine + O2 + 2 H+ + 2 e- = 1,3,7-trimethyluric acid + H2O.

Identifier: GO:0034875
Parent terms: is a oxidoreductase activity, acting on CH or CH2 groups, quinone or similar compound as acceptor
Aspect: molecular function
Evidence codes: IEA electronic annotation

Genes annotated directly (1):
- CYP1A2 (cytochrome P450 family 1 subfamily A member 2): enables, IEA
